Organism: Candida dubliniensis CD36
Source: Gene Ontology annotations
Aspect: biological process
Evidence codes: IEA electronic annotation

Genes annotated directly: acts upstream of or within, IEA (4):
CD36_08340, CD36_21920, RVS162, SAC6

GO term: actin cortical patch localization
Any process in which actin cortical patches are transported to, or maintained in, a specific location. An actin cortical patch is a discrete actin-containing structure found just beneath the plasma membrane in fungal cells.
Identifier: GO:0051666
Synonyms: actin cortical patch localisation; establishment and maintenance of actin cortical patch localization
Parent terms: is a cellular localization
